Organism: Gallus gallus
Source: Gene Ontology annotations
Aspect: biological process
Further genes annotated only to more specific terms: 1875
Evidence codes: IBA biological aspect of ancestor; IEA electronic annotation

Genes annotated directly (1):
- GNRH1 (gonadotropin releasing hormone 1): involved in, IBA

Genes annotated directly: involved in, IEA (12):
- PLK3 (polo like kinase 3)
- GSG1L (GSG1 like)
- HIP1 (huntingtin interacting protein 1)
- CBL (Cbl proto-oncogene)
- NEURL1 (neuralized E3 ubiquitin protein ligase 1)
- LMO7 (LIM domain 7)
- CBLB (Cbl proto-oncogene B)
- ITSN1 (intersectin 1)
- BMP4 (bone morphogenetic protein 4)
- NRG1 (neuregulin 1)
- LRP2 (LDL receptor related protein 2)
- GSG1L2 (GSG1 like 2)

GO term: regulation of signaling
Any process that modulates the frequency, rate or extent of a signaling process.
Identifier: GO:0023051
Parent terms: is a regulation of biological process
Regulates: regulates signaling
Child terms with annotated genes: regulation of receptor recycling (14); regulation of signal transduction (1637); positive regulation of signaling (857); negative regulation of signaling (740); regulation of hormone secretion (105); regulation of Wnt protein secretion (4); regulation of trans-synaptic signaling (230)
